Organism: Mus musculus
Source: Enrichr library Azimuth 2023
Set type: marker genes of a cell type
Resource: https://azimuth.hubmapconsortium.org/

Genes (9):
Reln, B3galt1, Klhl14, Sst, Grm1, Ptprm, Crh, Gxylt2, Npas1

Set: Mouse Motor Cortex-cross-species cluster-Sst+ GABAergic Neuron 6
